# Bacon intake 103070

Organism: Homo sapiens
Source: Enrichr library UK Biobank GWAS v1
Set type: genes mapped to variants associated with a trait
Resource: https://www.ukbiobank.ac.uk/tag/gwas/

Genes (19):
- ARHGAP21 (Rho GTPase activating protein 21)
- LINC02869 (long independently transcribed non-coding RNA 2869)
- TYW1 (tRNA-yW synthesizing protein 1 homolog)
- NPCDR1
- ZFAT (zinc finger and AT-hook domain containing)
- MEF2C (myocyte enhancer factor 2C)
- COX7C (cytochrome c oxidase subunit 7C)
- LYNX1 (Ly6/neurotoxin 1)
- BDKRB2 (bradykinin receptor B2)
- TNKS (tankyrase)
- ANKS3 (ankyrin repeat and sterile alpha motif domain containing 3)
- ILDR1 (immunoglobulin like domain containing receptor 1)
- DPP6 (dipeptidyl peptidase like 6)
- ACTR3B (actin related protein 3B)
- SYCP1 (synaptonemal complex protein 1)
- ALG1L1P (ALG1 like 1, pseudogene)
- TDRD3 (tudor domain containing 3)
- RALGAPA1 (Ral GTPase activating protein catalytic subunit alpha 1)
- CCDC178 (coiled-coil domain containing 178)
